PES1
Homo sapiens, miEAA, miRTarBase mature

microRNAs (3):
hsa-let-7e-5p, hsa-miR-124-3p, hsa-miR-30a-5p
